Organism: Mus musculus
Source: miEAA, miRWalk GO mature

microRNAs (2):
mmu-miR-124-3p, mmu-miR-541-5p

microRNA set: GO0005606 laminin 1 complex
